Ubiquitin-activating enzyme (UBA)
Therapeutic Target Database, clinical trial target



Drugs by highest clinical status
Phase 1: TAK-243 (inhibitor); MLN7243 (modulator)
